Relations of Homo sapiens NPFFR1 in MSigDB transcription factor motif sets, through Pathway Commons

NPFFR1 has its expression controlled by JUN.